# major depressive disorder

Organism: Homo sapiens
Source: Rat Genome Database disease ontology annotations
Evidence codes: EXP inferred from experiment; IAGP association of genotype and phenotype; IEP expression pattern; ISO sequence orthology; ISS sequence or structural similarity

A depressive disorder that is characterized by at least two weeks of loss of interest or pleasure in normally enjoyable activities or depressed mood along with additional cognitive or somatic impairments such as appetite or weight changes, sleep difficulties, psychomotor agitation or retardation, fatigue or loss of energy, diminished ability to think or concentrate, feelings of worthlessness or excessive guilt, and suicidality.

Genes annotated directly (71):
- ADCY3 (adenylate cyclase 3): IAGP PMID:21042317; IEP PMID:25226551; ISS from MouseDO
- APOA1 (apolipoprotein A1): susceptibility, ISO PMID:20580919
- APOA4 (apolipoprotein A4): ISO PMID:20580919
- ARRB1 (arrestin beta 1): severity, IEP PMID:15514408
- ATOSB (atos homolog B): IEP PMID:25226551
- BDNF (brain derived neurotrophic factor): IEP PMID:21803060
- CA1 (carbonic anhydrase 1): ISS from MouseDO
- CACNA1C (calcium voltage-gated channel subunit alpha1 C): EXP from CTD PMID:28696432
- CADM1 (cell adhesion molecule 1): IEP PMID:25226551
- CALM2 (calmodulin 2): IEP PMID:22885997
- CAT (catalase): EXP from CTD PMID:20471444
- CHRM2 (cholinergic receptor muscarinic 2): IAGP PMID:12116189; IEP PMID:19103464
- CHRNB3 (cholinergic receptor nicotinic beta 3 subunit): IEP PMID:28420875
- CNTNAP2 (contactin associated protein 2): susceptibility, IAGP PMID:23123147
- CRHR1 (corticotropin releasing hormone receptor 1): EXP from CTD PMID:23529111
- CRTC1 (CREB regulated transcription coactivator 1): ISS from MouseDO
- CTNND2 (catenin delta 2): susceptibility, IAGP PMID:24256404
- CYP2D6 (cytochrome P450 family 2 subfamily D member 6 (gene/pseudogene)): treatment, IAGP PMID:34117140
- DGKA (diacylglycerol kinase alpha): IEP PMID:25226551
- DISC1 (DISC1 scaffold protein): IEP PMID:15657124 | susceptibility, IAGP PMID:16959794
- DUSP1 (dual specificity phosphatase 1): IEP PMID:20953200
- EDN1 (endothelin 1): EXP from CTD PMID:29175309
- EIF4B (eukaryotic translation initiation factor 4B): IEP PMID:21635931
- FKBP5 (FKBP prolyl isomerase 5): EXP from CTD; IAGP from ClinVar; IAGP from OMIM | susceptibility, IAGP PMID:20090668
- FOXP2 (forkhead box P2): IAGP PMID:22404659
- FREM3 (FRAS1 related extracellular matrix 3): EXP from CTD PMID:26441752
- GAD1 (glutamate decarboxylase 1): EXP from CTD PMID:15560956
- GAD2 (glutamate decarboxylase 2): EXP from CTD PMID:15560956
- GAL (galanin and GMAP prepropeptide): EXP from CTD PMID:27940914
- GALR1 (galanin receptor 1): EXP from CTD PMID:27940914
- GALR2 (galanin receptor 2): EXP from CTD PMID:27940914
- GALR3 (galanin receptor 3): EXP from CTD PMID:27940914
- GATA1 (GATA binding protein 1): IEP PMID:22885997
- HSPA1A (heat shock protein family A (Hsp70) member 1A): IAGP PMID:17428599
- HSPA1L (heat shock protein family A (Hsp70) member 1 like): IAGP PMID:17428599
- HTR1B (5-hydroxytryptamine receptor 1B): sexual dimorphism, IAGP PMID:28923721 | susceptibility, IAGP PMID:12496953
- HTR2A (5-hydroxytryptamine receptor 2A): EXP from CTD | susceptibility, IAGP from OMIM
- HTR2C (5-hydroxytryptamine receptor 2C): treatment, ISO PMID:16005997
- IFI44L (interferon induced protein 44 like): EXP from CTD PMID:29175309
- IFI6 (interferon alpha inducible protein 6): EXP from CTD PMID:29175309
- IL10 (interleukin 10): IAGP PMID:30734130
- IL2 (interleukin 2): EXP from CTD PMID:12635532
- IL3 (interleukin 3): IEP PMID:20479761
- IL5 (interleukin 5): IEP PMID:22230487
- IL6 (interleukin 6): IAGP PMID:30734130
- ISG15 (ISG15 ubiquitin like modifier): EXP from CTD PMID:29175309
- MARCKS (myristoylated alanine rich protein kinase C substrate): IEP PMID:25226551
- MC1R (melanocortin 1 receptor): IAGP PMID:21052032
- MED12 (mediator complex subunit 12): IAGP PMID:12216017
- MPO (myeloperoxidase): EXP from CTD PMID:20471444
- NOS1 (nitric oxide synthase 1): ISO PMID:25001963
- NPY2R (neuropeptide Y receptor Y2): IAGP PMID:27584037
- NR3C1 (nuclear receptor subfamily 3 group C member 1): IAGP PMID:18246526
- NR4A1 (nuclear receptor subfamily 4 group A member 1): EXP from CTD PMID:29175309
- NRG1 (neuregulin 1): IEP PMID:29295823
- NTRK2 (neurotrophic receptor tyrosine kinase 2): IAGP PMID:19844206; IEP PMID:21223646 | severity, IAGP PMID:20124106
- PAWR (pro-apoptotic WT1 regulator): IEP PMID:20067857
- PDYN (prodynorphin): IAGP PMID:35271823; IEP PMID:24231353
- PSME1 (proteasome activator subunit 1): IEP PMID:25226551
- PTEN (phosphatase and tensin homolog): IEP PMID:12969265
- RAPH1 (Ras association (RalGDS/AF-6) and pleckstrin homology domains 1): IEP PMID:25226551
- RELN (reelin): EXP from CTD PMID:11126396
- SLC5A7 (solute carrier family 5 member 7): IEP PMID:28420875
- SLC6A4 (solute carrier family 6 member 4): EXP from CTD PMID:16055263 | susceptibility, IAGP PMID:19844206 | treatment, IAGP PMID:12955294; IAGP PMID:15812265; IAGP PMID:24679990; 1 more
- SOD2 (superoxide dismutase 2): EXP from CTD PMID:20471444
- SYN1 (synapsin I): IEP PMID:22885997
- TAC1 (tachykinin precursor 1): EXP from CTD PMID:15845098
- TENT5A (terminal nucleotidyltransferase 5A): IEP PMID:25226551
- TLR7 (toll like receptor 7): IEP PMID:25226551
- TPH2 (tryptophan hydroxylase 2): EXP from CTD; IAGP PMID:19734157; IAGP PMID:21182896 | susceptibility, IAGP from OMIM
- XDH (xanthine dehydrogenase): EXP from CTD PMID:20471444

Shown not to apply (3):
- TPH2 : no association, IAGP PMID:17251907
- FOXP2 : no association, IAGP PMID:22404659
- SLC6A4 : no association, IAGP PMID:12872203

Further genes annotated to more specific terms (4):
- GABRD (gamma-aminobutyric acid type A receptor subunit delta)
- HAP1 (huntingtin associated protein 1)
- MORC1 (MORC family CW-type zinc finger 1)
- TPH1 (tryptophan hydroxylase 1)

Identifier: DOID:1470
Synonyms: involutional depression; involutional melancholia; involutional paraphrenia; involutional paraphrenias; involutional psychoses; involutional psychosis
Parent terms: is a depressive disorder
Child terms with annotated genes: melancholic depression (7)
